Organism: Rattus norvegicus
Source: Gene Ontology annotations
Aspect: biological process
Evidence codes: IBA biological aspect of ancestor; IDA direct assay; IEA electronic annotation; IMP mutant phenotype; ISO sequence orthology; ISS sequence or structural similarity

Genes annotated directly (13):
- Axin2 (axin 2): involved in, IMP PMID:23996200
- Stk3 (serine/threonine kinase 3): acts upstream of or within, ISO | involved in, IEA
- Syap1 (synapse associated protein 1): involved in, IBA; IEA; ISO
- Mir125a (microRNA 125a): involved in, IMP PMID:29319166
- Igf1 (insulin-like growth factor 1): involved in, IDA PMID:16897348
- Sfrp1 (secreted frizzled-related protein 1): acts upstream of or within, ISO | involved in, ISO
- Pparg (peroxisome proliferator-activated receptor gamma): involved in, IMP (occurs in mesenchymal stem cell of the bone marrow) PMID:27910957; IEA; ISO
- Aamdc (adipogenesis associated, Mth938 domain containing): acts upstream of or within, ISO | involved in, IBA
- Zbtb7b (zinc finger and BTB domain containing 7B): involved in, IEA
- Trpm4 (transient receptor potential cation channel, subfamily M, member 4): involved in, IMP PMID:23081848
- Mir204 (microRNA 204): involved in, IMP PMID:29319166
- Zbtb7c (zinc finger and BTB domain containing 7C): acts upstream of or within, ISO | involved in, IEA
- Stk4 (serine/threonine kinase 4): acts upstream of or within, ISO | involved in, IEA

Genes annotated directly: involved in, ISS; ISO (6):
- Carm1 (coactivator-associated arginine methyltransferase 1)
- Xbp1 (X-box binding protein 1)
- Zfp36l1 (zinc finger protein 36, C3H type-like 1)
- Zfp36 (zinc finger protein 36)
- Cmklr1 (chemerin chemokine-like receptor 1)
- Crebl2 (cAMP responsive element binding protein-like 2)

Genes annotated directly: involved in, IEA; ISO (8):
- Asxl2 (ASXL transcriptional regulator 2)
- Gdf3 (growth differentiation factor 3)
- Lrp5 (LDL receptor related protein 5)
- Rarres2 (retinoic acid receptor responder 2)
- Sh3pxd2b (SH3 and PX domains 2B)
- Sirt6 (sirtuin 6)
- Sult1e1 (sulfotransferase family 1E member 1)
- Wdfy2 (WD repeat and FYVE domain containing 2)

Genes annotated directly: involved in, ISS; IEA; ISO (6):
Cebpb, Zbtb16, Cds1, Zc3h12a, Creb1, Noct

Genes annotated directly: acts upstream of or within, ISO (19):
Htr2a, Tph1, Dkkl1, Dact1, Mir106a, Klf5, Sfrp2, Snai2, Htr2c, Wnt5b, Frzb, Wif1, Zfp385a, Sav1, Id2, Fndc3b, Ccdc3, Mir17, Bmp2

Genes annotated directly: involved in, ISO (11):
- Akt1 (AKT serine/threonine kinase 1)
- Lmo1 (LIM domain only 1)
- Lmo3 (LIM domain only 3)
- Lpl (lipoprotein lipase)
- Medag (mesenteric estrogen-dependent adipogenesis)
- Mir21 (microRNA 21)
- Mir29b-3 (microRNA mir-29b-3)
- Mir29b1 (microRNA 29b-1)
- Mir29b2 (microRNA 29b-2)
- Tmem64 (transmembrane protein 64)
- Uchl3 (ubiquitin C-terminal hydrolase L3)

Shown not to apply (2):
- Lmo1 : acts upstream of or within, ISO
- Lmo3 : acts upstream of or within, ISO

Further genes annotated to more specific terms (17):
Rreb1 Napepld Vstm2a Mapk14 Prdm16 Ffar4 Pim1 Cbx4 Metrnl Fndc5 Ptgs2 Sox13 Bmp7 Mecom Tfe3 Hnrnpu Six1

GO term: positive regulation of fat cell differentiation
Any process that activates or increases the frequency, rate or extent of adipocyte differentiation.
Identifier: GO:0045600
Synonyms: positive regulation of adipocyte cell differentiation; positive regulation of adipocyte differentiation; up regulation of fat cell differentiation; up-regulation of fat cell differentiation; upregulation of fat cell differentiation
Parent terms: is a positive regulation of cell differentiation; is a regulation of fat cell differentiation
Regulates: positively regulates fat cell differentiation
Child terms with annotated genes: positive regulation of brown fat cell differentiation (18)
